BARX2 (Homo sapiens): relations recorded in MSigDB transcription factor motif sets

BARX2 has its expression controlled by LEF1; MEF2A; MEIS1; MYOD1; REPIN1; TCF3; TFAP4; UBP1.